SUIT-2
Homo sapiens, Enrichr library DepMap WG CRISPR Screens Sanger CellLines 2019

Set type: genes whose CRISPR knockout reduces the fitness of a cancer cell line
Resource: https://depmap.org/

Genes (422):
RGS13 SPATA4 NAPRT ACTB BTAF1 CRLS1 ZNF284 SLC38A2 CCAR1 CFAP20 HIGD2A CFLAR KRTAP4-8 PSMG1 TSEN54 VPS35 MMS19 EEF1G ATP5F1C SLC25A31 HNRNPM NHERF4 PPCS OXA1L DNMT1
CFAP410 OSTC GCNT3 GET1 SERPINB5 OLA1 CENPU ERVV-1 HGS SUGT1 GATA6 DYNLL1 AKR1D1 WDR46 CFHR3 GLRX CTNNB1 NRBF2 PTPA COL11A2 ITGAV MAU2 HNRNPF ZNRD2 FOSL1
PARL MTHFD1 CERS2 MPI DEFB114 MBTPS2 VPS26A INTS10 SLC7A5 UTP23 WBP1 RPAIN NUDCD3 SKA3 PIK3C3 STT3A SART1 DCTN4 EXOSC1 SEC63 ST3GAL6 HSCB ANLN VMA21 HSPA13
IL18 NEK3 IFNA21 RAB7A MBTPS1 TAMM41 GART WDR7 FGG WDR83 RNASEK CCNC VMA22 WDR24 CFL1 TLK2 ATP5PD VBP1 GYPE COG1 STRADB AMY1B ZNF706 FBLIM1 UBE2H
KRTAP5-5 PIGY DPY30 SOD2 ARHGAP11B ZNF730 NDE1 SCYL1 TSEN15 USP36 VPS37A MYO10 DMRTC1 VHL EIF3H PSMD8 CDK4 EXOC2 SMAD6 XRCC3 MOB4 C9orf78 TAF5L GFER UBE2N
SNRNP48 RAB10 GMNN DRD5 PCBD1 MED12 ITIH1 CIMAP3 OSBP GKAP1 CALM2 ITGB5 OTUD4 NOP9 ZCRB1 RRAGC PRAMEF22 MAP3K7 ALG13 M6PR ZNF429 PLEKHM1 LCE3D CLASRP TAF6L
TBCC TMEM258 FOXL2 RHOA RWDD4 SLC25A5 NOP53 ZNF98 ARPC3 KPNA4 ARHGEF5 COG3 PAF1 LEMD2 YEATS4 SLC25A38 BRAT1 VCX2 ACTR1A PPP4R2 NME2 HMHB1 ELP5 ZNF844 GPHRA
SLC44A5 SNAP23 CMC1 GTF2H2 EEF2KMT TOE1 CTU1 HMMR ARHGAP11A DEFB106B WNK1 VMA12 PNISR SASS6 MLX NDOR1 KCTD10 DOHH METTL23 YWHAE UBE2W CSTF1 ELMO2 KRTAP5-8 GPATCH1
C18orf32 EED NOL11 ADH5 CDCA5 FNTB PTK2 TOMM7 XRN1 TSC22D2 IQCB1 TRIM61 ATP5PO DPAGT1 TCERG1 TNPO1 PMM2 HPGDS MTMR2 LLPH PDCD2 SCAF1 PRDX3 ACAT1 FANCM
UFL1 PFN1 PGK1 YPEL5 MED29 TBP H4C3 AP1S2 ZNF559 ERGIC2 DNAAF10 GFPT1 LCE5A CSTA ELOF1 S100G GOLGA6B TRIM49 UROD UBA5 METAP2 SLF1 ZNF593 TELO2 CEP104
PPP1R14B DHX35 IGF1R RICTOR INTS12 PIGC AZIN1 RPL26L1 VPS29 AIRIM TPRKB WDR73 TRA2B VPS16 MED19 ARPC2 CNOT1 KTI12 GCA FLII THRSP NELFE FCER1A H2BC5 SLTM
ALG10 SSX5 RPN2 DOCK5 WFDC9 DDX51 OGDH HPR PGS1 LSM10 PIK3CA PPP2CA HSPB7 PAG1 PPP1R15B SPIN2A NT5C3A MYL12A MESD NSUN7 EMC3 VTI1B LYRM7 CD86 WDR26
RPRD1B NDUFB10 C1D TMOD3 HIBCH EMC7 BRD7 GBE1 THG1L INTS5 ASH2L ZNF35 IDH3A GBP5 ACTR3C NIPBL HSP90B1 VRK1 ALG10B TPTE AMD1 MYH9 NUP58 BCAP29 YES1
DHX33 HIGD1A NOC4L UBIAD1 UGT2B7 AKTIP TIMM22 RHOT1 C19orf53 KRAS KRT86 CNTN1 H2AC12 GTF2H4 FECH ABRAXAS1 RMI1 KCNC1 CDK2 SAAL1 MAEA KDELR3 TCEAL7 KRTAP9-6 SEL1L
HGF TSEN2 UFC1 LMO4 LAGE3 SUMO2 NXT1 NDUFAB1 USP17L10 SMAGP KIF2A DIS3 URM1 C1orf87 P2RY10 ZMAT2 CCDC69 STK3 SLC35A3 SHQ1 ZNF574 TBL1XR1 IMPDH2 DHPS LRRC37A3
ALOX5 RTCB ZNF486 UBE2D2 SDHB PPP1CA MOCS3 SHOC2 NDC1 PFAS MIOS UBR5 PFDN1 HNRNPA1 BAP1 MICOS10 ELP2 ABHD17B CCDC82 EAPP RBSN ARFRP1 NISCH ARHGEF35 HEPN1
ATXN7L3 SRP14 NELFA TRPM7 SINHCAF PSMG2 PPIP5K2 HMGN5 EXOC5 FTSJ3 CCDC86 ZNF662 CWF19L2 ZNF569 UQCRH VPS52 XCL1 RPS6KB1 SPNS1 METAP1 FPGS PA2G4
